Organism: Macaca mulatta
Source: Gene Ontology annotations
Aspect: molecular function
Evidence codes: IBA biological aspect of ancestor; IEA electronic annotation

Genes annotated directly (6):
- A0A1D5Q7H3: contributes to, IBA | enables, IEA
- EIF2S3 (eukaryotic translation initiation factor 2 subunit gamma): contributes to, IBA | enables, IEA
- ELP5 (elongator acetyltransferase complex subunit 5): contributes to, IBA
- TRMT10A: enables, IEA; IBA
- TYW5 (tRNA-yW synthesizing protein 5): enables, IEA; IBA
- XPOT: enables, IEA; IBA

Genes annotated directly: enables, IEA (32):
PUS1, TRMT1, GTPBP1, EARS2, TRMT1L, IARS1, METTL1, TRMT11, AIMP1, IFIT5, NSUN6, CARS1, ALKBH1, YARS2, IGHMBP2, TERT, YARS1, FARSA, MRPS27, FARS2, WDR6, EIF5B, MTRFR, CTU2, XPO5,
IARS2, GTSF1, EIF2A, DUS2, EEFSEC, RPUSD4, HSD17B10

Genes annotated directly: enables, IBA; IEA (8):
- ALKBH8
- CTU1 (cytosolic thiouridylase subunit 1)
- DALRD3 (DALR anticodon binding domain containing 3)
- LOC718712
- PSTK (phosphoseryl-tRNA kinase)
- SEPSECS
- TRMT10C
- TRNT1

Genes annotated directly: enables, IBA (10):
- YRDC (yrdC N6-threonylcarbamoyltransferase domain containing)
- SARS1 (seryl-tRNA synthetase 1)
- TRNAU1AP
- ELP1 (elongator acetyltransferase complex subunit 1)
- TRMT9B
- TRMT10B
- NEMF (nuclear export mediator factor)
- KARS1 (lysyl-tRNA synthetase 1)
- SARS2 (seryl-tRNA synthetase 2, mitochondrial)
- SLFN11 (schlafen family member 11)

GO term: tRNA binding
Binding to a transfer RNA.
Identifier: GO:0000049
Parent terms: is a RNA binding
